GO term: nuclear lamina
Species: Caenorhabditis elegans
Database: Gene Ontology annotations
Description: The fibrous, electron-dense layer lying on the nucleoplasmic side of the inner membrane of a cell nucleus, composed of lamin filaments. The polypeptides of the lamina are thought to be concerned in the dissolution of the nuclear envelope and its re-formation during mitosis. The lamina is composed of lamin A and lamin C filaments cross-linked into an orthogonal lattice, which is attached via lamin B to the inner nuclear membrane through interactions with a lamin B receptor, an IFAP, in the membrane.
Identifier: GO:0005652
Parent terms: is a cellular anatomical structure; part of nuclear envelope; part of nuclear periphery
Child terms with annotated genes: lamin filament (1)
Aspect: cellular component
Evidence codes: EXP inferred from experiment; IBA biological aspect of ancestor; IDA direct assay; IEA electronic annotation

Genes annotated directly (2):
- glb-26 (Globin-like protein 26): located in, IDA PMID:23251335; IEA
- set-25 (Histone-lysine N-methyltransferase set-25): located in, EXP PMID:22939621; IEA

Genes annotated directly: is active in, IBA (12):
- ifa-1 (Intermediate filament protein A;Intermediate filament protein ifa-1)
- ifa-3 (Intermediate filament protein ifa-3)
- ifa-4 (Intermediate filament protein ifa-4)
- ifb-1 (Intermediate filament protein ifb-1)
- ifb-2 (Intermediate filament protein ifb-2)
- ifc-1 (Intermediate filament protein ifc-1)
- ifc-2 (IF rod domain-containing protein;Intermediate Filament, C;Intermediate filament protein ifc-2)
- ifd-1 (Intermediate filament protein ifd-1)
- ifd-2 (Intermediate filament protein ifd-2)
- ifp-1 (Intermediate filament protein ifp-1)
- lmn-1 (Lamin-1)
- mua-6 (Intermediate filament protein ifa-2)
